Organism: Homo sapiens
Source: Enrichr library Rare Diseases GeneRIF Gene Lists
Set type: genes associated with a disease
Resource: https://www.ncbi.nlm.nih.gov/gene/about-generif

Genes (35):
AFG3L2, AMH, AR, AURKC, AZF1, CBS, CFTR, DLK1, ESR1, ESR2, F8, FGFR1, FGFR3, FMR1, FSHB, GH1, GJA1, GPER1, IKBKG, INHBA, INSL3, KLK3, LDOC1, MAOA, MECP2,
MT-ND6, MTHFR, MTRR, NPPC, PAX9, PRL, RXFP2, SERPINA1, VDR, XIST

Gene list: Klinefelter syndrome
